Organism: Candida albicans SC5314
Source: Candida Genome Database phenotype annotations

Genes whose perturbation gives this phenotype (10):
- CDR1 (ATP-binding cassette multidrug transporter): overexpression, heterozygous diploid, classical genetics, overexpression causes resistance to drugs including azoles, terbinafine, cerulenin, nigericin, and b PMID:15486081; overexpression, heterozygous diploid, classical genetics PMID:9756759
- ERG3 (C-5 sterol desaturase): null, homozygous diploid, classical genetics PMID:16127034; unspecified, heterozygous diploid, classical genetics, Darlington strain PMID:10433965
- CDR2 (Cdr2p): overexpression, heterozygous diploid, classical genetics PMID:9756759
- RTA2 (phospholipid-translocating ATPase): overexpression, heterozygous diploid, classical genetics PMID:18601908
- UPC2 (Upc2p): unspecified, heterozygous diploid, classical genetics PMID:18487346
- TAC1 (Tac1p): activation, heterozygous diploid, classical genetics, mutation causes increased CDR1 and CDR2 expression, which leads to azole resistance PMID:15590837
- ERG24 (delta(14)-sterol reductase): null, homozygous diploid, classical genetics PMID:11897574
- CDR3 (Cdr3p): overexpression, heterozygous diploid, classical genetics PMID:9756759
- ERG11 (sterol 14-demethylase): unspecified, heterozygous diploid, classical genetics, single and multiple point mutations found in clinical isolates confer resistance to azole drugs PMID:15155210; unspecified, unknown ploidy, classical genetics, multiple point mutations associated with azole resistance in clinical isolates PMID:14657086
- CDR4 (Cdr4p): overexpression, heterozygous diploid, classical genetics PMID:9756759

Phenotype: resistance to chemicals: increased (triazoles)
Parent terms: is a resistance to chemicals: increased
